# TG(20:0/20:2n6/18:3(9Z,12Z,15Z))

Organism: Homo sapiens
Source: Harmonizome dataset HMDB Metabolites of Enzymes
Set type: metabolite
Association: protein-metabolite associations by manual literature curation
Measurement: association by literature curation

Genes (34):
APOA1 APOA4 APOA5 APOB APOC3 APOE CD36 CEL CES1 CETP CPT1A CPT1B CPT2 DGAT1 DGAT2 LIPA LIPC LIPE LIPF LIPG LPL MGLL MOGAT1 MOGAT2 MOGAT3
MTTP P4HB PLB1 PNLIP PNLIPRP1 PNLIPRP2 PNPLA3 PNPLA4 SLC27A1

Link: http://www.hmdb.ca/metabolites/HMDB45938
